Organism: Rattus norvegicus
Source: miEAA, miRTarBase mature

microRNAs (3):
rno-miR-103-3p rno-miR-107-3p rno-miR-19b-3p

microRNA set: Srebf1
